Organism: Homo sapiens
Source: Harmonizome dataset PANTHER Pathways
Set type: pathway
Association: protein-pathway associations from curated pathways
Measurement: association by literature curation

Genes (23):
- VAMP2 (vesicle associated membrane protein 2)
- STX6 (syntaxin 6)
- ADRA1A (adrenoceptor alpha 1A)
- PRKCD (protein kinase C delta)
- PLCB2 (phospholipase C beta 2)
- ADRA2A (adrenoceptor alpha 2A)
- ADRA2B (adrenoceptor alpha 2B)
- PRKCA (protein kinase C alpha)
- STX10 (syntaxin 10)
- VAMP1 (vesicle associated membrane protein 1)
- ADRA2C (adrenoceptor alpha 2C)
- PLCB1 (phospholipase C beta 1)
- SNAP25 (synaptosome associated protein 25)
- PRKCE (protein kinase C epsilon)
- PLCB3 (phospholipase C beta 3)
- PLCB4 (phospholipase C beta 4)
- VAMP3 (vesicle associated membrane protein 3)
- ADRA1B (adrenoceptor alpha 1B)
- GNA11 (G protein subunit alpha 11)
- SNAP23 (synaptosome associated protein 23)
- PRKCG (protein kinase C gamma)
- PLCE1 (phospholipase C epsilon 1)
- ITPR1 (inositol 1,4,5-trisphosphate receptor type 1)

Set: Alpha adrenergic receptor signaling pathway
Link: http://www.pantherdb.org/pathway/pathDetail.do?clsAccession=P00002
